# SRCAP (Snf2 related CREBBP activator protein)

Organism: Homo sapiens
Source: ChEA3 tissue library, urinary
Content: genes co-expressed with the factor in samples of this tissue

Co-expressed genes (300):
BCORL1, POLR2A, SETD1A, UBAP2L, POM121, HCFC1, CNOT3, POM121C, FBRS, SUPT6H, BAZ2A, YLPM1, MED12, DLX2, PRPF8, PI4KA, FOXRED2, HUWE1, NCOA6, MDC1, BCOR, GPATCH8, EP400, ZNF592, SF3A1,
HNRNPUL1, CREBBP, PRRC2A, KHSRP, RPL23AP48, MED1, EIF4G3, BRD4, ZNF746, SPEN, R3HDM1, ATXN2L, GTPBP1, BRD2, GATAD2B, TAF4, ZNF142, ENTREP3, PHF8, SIN3A, ZNF777, CDK12, RAVER1, SP9, LLNLR-304A6.2,
SAP130, HTT, SRRM2, RP11-324J13.1, SMG7, NCAPD3, TLE3, NCDN, DCAF1, FOXG1, SIMC1, PDX1, NKX2-5, SF1, GBF1, CDT1, CABIN1, DLX6, PLAGL2, TRRAP, EN2, CNOT1, YBX1, PPRC1, LARP1,
ZC3H18, PRRC2B, TTLL4, INCENP, PAXIP1, SNRNP200, BRPF1, ANKRD17, CPSF7, MTOR, AC114755.7, AKIRIN2, DROSHA, KCNC1, UBE2O, MAML1, PRR14, ZFHX2, NUP214, FOXK2, BRSK2, SMC1A, KIF24, BSN, GATA4,
FOXM1, POU4F1, PRCC, SRRM1, KMT2D, AMBRA1, TICRR, BARHL2, CHERP, ARID1A, EPB41, SLITRK3, DNMT1, NUP153, TLE4, EMSY, CCDC97, CARM1, RPTOR, NUP188, TBX1, CSK, GATAD2A, ANKHD1-EIF4EBP3, FOXC1,
UBE4B, ZNF318, GRID1, GS1-184P14.2, MEN1, CTC-554D6.1, UBQLN4, TAB2, EP300, FAM193A, RPRD2, IGF2BP1, PRRC2C, AC023283.1, ZC3H4, MARK2, CHD8, CSNK1E, CELF3, UBP1, LBX1, NUP98, COX6A1P2, UTS2R, MYBL2,
MRTFA, AC009065.1, BAG6, DLX4, TMEM201, TAOK2, ZCCHC14, ZNF384, PUM1, SP2, ABCG4, NSD1, UTF1, POLR3A, OTX1, PLK1, ELK1, AMOT, CDK16, TFAP2A, CCNK, SCAF8, HTR6, RP11-805F19.4, TP73,
DNAAF5, ANKRD52, GBX1, TSPY5P, SRP9P1, RBM26, GAPVD1, ARRB2, RNF40, POLR1A, WNK2, PRMT2IP, RPS4XP22, PHF12, LHX2, SLAIN1, MTND5P11, TAB1, CDX2, SF3B2, GNAZ, CKMT1B, LUC7L2, PIP5K1A, ZNF689,
RP11-651P23.4, ANKHD1, MKI67, EIF4G1, MAZ, SETD1B, ZNF687, SF3A2, SYMPK, RP11-384K6.6, RAD54L, SATB2, ZNF768, CNOT4, ESPL1, DPYSL5, TCF20, BICRA, RBM14, FTH1P15, NCAPD2, LSM12P1, GID4, TLK2, CDC25A,
AGO1, ATF4P4, GGA3, TCOF1, ZNF346, CAMTA2, FAF1, LATS1, MED26, PARP1P1, CKAP5, QRICH1, CHAF1A, CASC3, FOXB1, KMT5A, IGSF9B, KDM5C, YBX1P1, UPF1, HOXD13, GSE1, GSK3A, SMARCC2, HNRNPUL2-BSCL2,
MTMR1, IKZF5, ADCY1, NAT10, SMG6, TBP, RP11-364L4.1, PARP1, TBC1D10B, ZNF503, PI4KB, ERHP1, ALKBH5, H2AX, SIGMAR1, MCM10, NFRKB, ZNF280C, NKX3-2, SNRPEP4, MAP2K5, MED14, UBA1, SEC16A, ZFHX4,
DHX30, CSPG5, PKN3, ZFR, PAX6, CEP85, DHFR, ACTG1P15, GRID2IP, RPL13AP5, KAT6A, NCAPH, POLE, UQCRBP1, SSRP1, CSNK2A2, SLIT2, PPM1E, UBR4, E2F8, KIF1B, AC006014.7, KDM3B, IPO4, EXO1
